hypomyelinating leukodystrophy 7
Mus musculus, Rat Genome Database disease ontology annotations

A hypomyelinating leukodystrophy characterized by autosomal recessive inheritance of hildhood onset of progressive motor decline manifest as spasticity, ataxia, tremor, and cerebellar signs, as well as mild cognitive regression that has material basis in homozygous or compound heterozygous mutation in the POLR3A gene on chromosome 10q22.

Identifier: DOID:0060794
Synonyms: 4H leukodystrophy 1; 4H syndrome; ADDH; ataxia, delayed dentition, and hypomyelination; ataxia-delayed dentition-hypomyelination syndrome; odontoleukodystrophy; dentoleukoencephalopathy
Parent terms: is a autosomal recessive disease; is a hypomyelinating leukodystrophy; is a anodontia; is a hypogonadism; is a Ataxia
Evidence codes: IAGP association of genotype and phenotype; ISO sequence orthology

Genes annotated directly (7):
- Cdh1 (cadherin 1): ISO from ClinVar PMID:25326637
- Chek2 (checkpoint kinase 2): ISO from ClinVar PMID:15095295
- Elmod3 (ELMO/CED-12 domain containing 3): ISO from ClinVar PMID:24039609
- Polr3a (polymerase (RNA) III (DNA directed) polypeptide A): IAGP from MouseDO; ISO from CTD; ISO from OMIM; 1 more
- Polr3b (polymerase (RNA) III (DNA directed) polypeptide B): ISO from CTD; ISO from ClinVar PMID:16199547
- Tgfbr2 (transforming growth factor, beta receptor II): ISO from ClinVar PMID:25326637
- Tymp (thymidine phosphorylase): ISO from ClinVar PMID:25326637
